microRNA set: SLC35F6
Species: Homo sapiens
Database: miEAA, NPInter mature

microRNAs (1):
hsa-miR-1226-3p
